HMGB1 (Homo sapiens): relations recorded in MSigDB transcription factor motif sets

HMGB1 has its expression controlled by CREB1; DDIT3; E2F1; E4F1; LEF1; MYOG; NR3C1; PITX2; POU2F1; RXRB; SMAD3; SOX9; ZEB1.